Wnt signalosome (GO:1990909)
Mus musculus, miEAA, GO Annotations indirect mature

microRNAs (38):
- mmu-miR-1192
- mmu-miR-124-3p
- mmu-miR-146a-5p
- mmu-miR-148a-3p
- mmu-miR-149-5p
- mmu-miR-155-5p
- mmu-miR-15a-5p
- mmu-miR-16-5p
- mmu-miR-183-5p
- mmu-miR-185-5p
- mmu-miR-19a-3p
- mmu-miR-19b-3p
- mmu-miR-200a-3p
- mmu-miR-203-5p
- mmu-miR-205-5p
- mmu-miR-21a-5p
- mmu-miR-27a-3p
- mmu-miR-30e-5p
- mmu-miR-324-3p
- mmu-miR-329-3p
- mmu-miR-340-5p
- mmu-miR-344-3p
- mmu-miR-362-3p
- mmu-miR-434-3p
- mmu-miR-466f-3p
- mmu-miR-466m-3p
- mmu-miR-466o-3p
- mmu-miR-466q
- mmu-miR-467f
- mmu-miR-495-3p
- mmu-miR-497a-5p
- mmu-miR-669c-3p
- mmu-miR-669f-3p
- mmu-miR-680
- mmu-miR-690
- mmu-miR-709
- mmu-miR-9-5p
- mmu-miR-98-5p
